Organism: Saccharomyces cerevisiae S288C
Source: Gene Ontology annotations
Aspect: molecular function
Evidence codes: IDA direct assay

Genes annotated directly (1):
- BPT1 (ATP-binding cassette bilirubin transporter BPT1): enables, IDA PMID:12455987

Further genes annotated to more specific terms (3):
PCA1, YCF1, YOR1

GO term: cadmium ion transmembrane transporter activity
Enables the transfer of cadmium (Cd) ions from one side of a membrane to the other.
Identifier: GO:0015086
Parent terms: is a transition metal ion transmembrane transporter activity
Child terms with annotated genes: P-type cadmium transporter activity (3); ABC-type cadmium transporter activity (2)
